# Epirubicin

Organism: Homo sapiens
Source: Enrichr library MAGMA Drugs and Diseases
Set type: genes mapped to variants associated with a trait
Resource: https://github.com/nybell/drugsets/tree/main/DATA/GENESETS

Genes (30):
ABCB1 BCL2 BIRC5 CBR3 CCNK CHD1 CYP19A1 CYP1B1 ERBB2 FOXO1 FOXP3 GNL3 GSTP1 HMMR INSR IRS1 MDM4 NOS1 NOS3 PERP PIK3R2 PON1 PPP2R5D RBX1 SERPINE1
SLCO1B1 TOP2A TOP2B TP53 TP53AIP1
